Organism: Pseudomonas aeruginosa PAO1
Source: Gene Ontology annotations
Aspect: biological process
Evidence codes: IBA biological aspect of ancestor; IEA electronic annotation

Genes annotated directly (2):
- hpaA (4-hydroxyphenylacetate 3-monooxygenase large subunit): involved in, IEA
- PA4128 (2,4-dihydroxyhept-2-ene-1,7-dioic acid aldolase): involved in, IEA

Genes annotated directly: involved in, IBA (5):
- PA3589 (acetyl-CoA acetyltransferase)
- PA2940 (acyl-CoA thiolase)
- fadA
- pcaF (beta-ketoadipyl CoA thiolase)
- PA3454 (acyl-CoA thiolase)

GO term: phenylacetate catabolic process
The chemical reactions and pathways resulting in the breakdown of phenylacetate.
Identifier: GO:0010124
Synonyms: phenylacetate breakdown; phenylacetate catabolism; phenylacetate degradation
Parent terms: is a xenobiotic catabolic process; is a benzene-containing compound metabolic process; is a monocarboxylic acid catabolic process
